Pathway: glycerol kinase deficiency pathway
Species: Rattus norvegicus
Database: Rat Genome Database Pathway Ontology annotations
Description: A rare metabolic disease due to alterations in the glycerol metabolic pathway resulting from defects in the glycerol kinase enzyme.
Identifier: PW:0002018
Synonyms: GK deficiency pathway; GKD pathway; hyperglycerolemia disease pathway; hyperglycerolemia pathway
Parent terms: is a inborn error of carbohydrate metabolism pathway
Evidence codes: ISO sequence orthology

Genes annotated directly: ISO from SMPDB (13):
Agpat1 Akr1b1 Aldh3a1 Dgka Gk Glyctk Gpam Gpd1 Gpd2 Lipc Lpl Plpp1 Plpp2
